Organism: Homo sapiens
Source: Enrichr library COVID-19 Related Gene Sets 2021
Set type: gene sets from coronavirus studies: infection signatures, host interactors and screen hits
Resource: https://maayanlab.cloud/covid19/

Genes (471):
RIPK1, SPHK1, SERPING1, CTSC, CD68, TAPBP, STAT3, POR, IER2, SPTLC2, OR52H1, CA4, PCK2, PML, CSRNP1, C3AR1, UQCRC1, PARP12, SLC16A3, CD163, TMEM123, MAGEF1, GRN, SLC6A6, HERC6,
CUL1, ATP6V0D1, PSMB8, SP110, GADD45B, NPEPL1, PHACTR2, ELF4, APOBEC3C, ACAD9, FAM111A, PXN, MAD2L2, ARHGAP26, HIRA, TNFSF8, XAF1, GBP3, GBP1, TIMM22, UBE2L6, IL27, FCGR2A, APOL6, HSDL2,
CLEC2B, TREX1, DDX60L, P2RY14, ATF3, DCAF11, RNF19B, SMARCA5, ROGDI, ARMCX1, FLOT2, GLA, RPS6KA5, STX11, SAMD4A, SSH2, N4BP1, KCNJ15, CSGALNACT1, SIRPB1, LIG1, PATL1, AMDHD2, TLR2, STAC3,
IFIT5, DEF6, OASL, BAZ1A, PRKCB, CMPK2, SHISA5, SERPINA1, PRKAB1, SERPINB1, CIMAP1B, ACOT9, NAIP, ZC3HAV1, TRPC4AP, SCLT1, USP18, AP5B1, VCPIP1, TICAM1, RSAD2, TAP2, APOBEC3A, TANK, HK3,
RBM43, PARP9, TMEM171, ATP11A, HAPLN3, RAD9A, TRAFD1, SIDT1, FFAR2, TRANK1, KAT2A, APOBEC3B, FBXO6, CXCR1, DHRS9, FCN1, TRIM25, P2RX1, CSF3R, BAK1, CHD7, IFIH1, TRIM14, TINF2, CXCL10,
KLHDC7B, LIMK2, IL17RA, TMC4, ETV6, IRF8, TMPRSS2, PIM2, SRSF11, USP24, GFRA3, PI4K2B, MICB, SLC2A14, FAS, OAS3, SLC18B1, LGALS3BP, ITM2C, PON2, DEFB1, TMEM53, RNASET2, DCPS, MPEG1,
CYTH4, TOR3A, CASP5, MYO7B, GSDMD, ATP13A1, IDO1, NLRC5, CCHCR1, IFI44, ERP29, PARP10, ZBTB49, TRIM5, EHD1, TMEM62, MYOF, IRF1, MVP, MKNK1, NAGK, IRF5, GALK1, TXNRD1, DAPP1,
CKAP4, PIK3AP1, MILR1, ROCK2, FCGR2B, PHF11, SP140L, PFKFB4, SCARB2, MED17, PNPT1, DDX60, RBCK1, RAB8A, INPP5D, TNK2, ANXA11, KCNJ2, ANKRD17, IFI44L, HSH2D, SLC29A3, RHBDF2, ST3GAL4, FPR3,
TMEM140, ALDH3A2, STAT2, MTF1, HERC5, PRPF31, ACTA2, TNFSF13B, CITED2, CCL8, PARVG, ALPK1, MAFB, RETN, PCGF5, EID3, SNX2, PANK2, SMTNL1, GLCE, ISG15, AFF1, UPK1B, TRIM26, MOB3C,
ADAR, NUPR1, CCND3, LGALS8, ABHD6, ATXN7, TNFRSF1A, B3GNT9, RAB15, GSN, KLHL26, CSF1, AMHR2, CDHR5, APOBEC3H, IGSF6, DNPEP, FES, FPR1, PLA2G4C, PPM1K, FCGR3B, PLA2G15, CCRL2, TDRD7,
FDPS, NLRP3, HMOX1, SOCS1, IFI16, PARP14, ETV7, SP100, DIP2B, ELL3, MX1, OAS1, CD164, B3GNT7, IFNGR1, USP25, NBEAL2, IRF9, PLEK, RSPH9, TRAPPC12, ICAM2, SEMA4D, GNB4, FAM76A,
TCIRG1, PSMB3, JAK2, CCR1, PRKD2, FAM53C, SRGAP2, KPTN, UNC93B1, PLOD1, MARCKS, SGSH, BATF3, SIGLEC11, BST2, IFIT2, TRIM22, LY6E, ISG20, DTX3L, PDCD1LG2, NAPA, GLRX, PHRF1, PLAC8,
TYMP, ANKFY1, OSGIN1, ARHGAP9, CD177, ITGB2, IFIT3, CD274, DYNLT1, ABCA1, SMCHD1, LILRA1, DHX8, PTPN6, TOR1B, LAP3, SEMA4A, SLC46A1, WHAMM, KPNB1, PLBD1, RBPJ, CDK17, IFITM2, IFI6,
BATF2, FNDC3B, LSM2, SDC3, TRIM21, TLE1, SCO2, GLS, NADK, NIPSNAP3B, CNP, GBP2, SPATS2L, SP1, EHBP1L1, OAS2, ATPAF2, TAPBPL, RIPK3, TAP1, SLFN5, VAV1, PDE8A, PGLYRP1, MR1,
EPSTI1, PAK3, HIVEP3, ATG7, GIMAP4, ITPK1, ZNFX1, RRP12, HAS1, EXOSC7, ACO1, CHD1, SDC2, C1RL, PSMB9, SCIMP, IL15RA, MPZL1, RNF31, SIGLEC1, MAGED2, LRRK1, TMEM255A, LILRB1, MARK2,
ZCCHC2, IL1RN, ITGA5, LMO2, MSRA, RIGI, FCGRT, ARHGAP18, OGFR, GBA1, GBP6, HCK, LYN, CORO2A, CASP4, SIGLEC14, RPS6KC1, SAMHD1, PRPF3, IRF7, CSRP2, FMNL2, DMXL2, EIF2AK2, IFI35,
RILP, TRIM6, MMP9, SAMD9L, CCNJL, CTBS, TRIM38, DDX3X, XRN1, SIGLEC5, IFIT1, MX2, ITGAM, RTP4, LRPAP1, ARHGEF10L, MYD88, IL18RAP, FAM216B, SYK, IFI27, APOL2, CXCR2, P2RY6, ME2,
MOV10, CHMP5, ADAMTSL4, MBOAT1, FAM168A, FUT7, DOCK8, EHD4, SOD2, PPFIA3, STAT1, TNFRSF1B, APOBEC3G, NUDT16, CASP1, PARP15, HK1, IL1RAP, NMI, SLC25A20, PPM1J, HELZ2, GPR84, WDR13, NUDT22,
PLSCR1, IRF2, TRIM56, UGP2, RIN2, CTNNBL1, ABCC1, RNASEL, CDH24, PTK2B, ZGPAT, SLC7A7, DHX58, RNF24, PSEN1, GPNMB, SLC11A1, SAMD9, MOCOS, NCF4, ZNF19

Gene set: Top 500 up genes for SARS-CoV-2 infection in Rhesus macaques at Group 1 dose in PBMCs at 1 DPI from GSE156701
Study: GSE156701
